GO term: stereocilia ankle link complex
Species: Xenopus laevis
Database: Gene Ontology annotations
Description: A complex of proteins that connect growing stereocilia in developing cochlear hair cells, composed of Vlgr1, usherin, vezatin, and whirlin.
Identifier: GO:0002142
Parent terms: is a protein-containing complex; part of stereocilia ankle link
Aspect: cellular component
Evidence codes: ISS sequence or structural similarity

Genes annotated directly (1):
- vezt.L (vezatin, adherens junctions transmembrane protein L homeolog): part of, ISS
